GO term: dense body
Species: Bos taurus
Database: Gene Ontology annotations
Description: An electron dense body which may contain granules.
Identifier: GO:0097433
Parent terms: is a cellular anatomical structure; part of cytoplasm
Aspect: cellular component
Evidence codes: IEA electronic annotation; ISS sequence or structural similarity

Genes annotated directly (6):
- ACTG1 (actin gamma 1): located in, ISS
- PIWIL2 (piwi like RNA-mediated gene silencing 2): located in, IEA
- SND1 (staphylococcal nuclease and tudor domain containing 1): located in, IEA
- PIWIL1 (piwi like RNA-mediated gene silencing 1): located in, IEA
- ACTN1 (actinin alpha 1): located in, ISS
- ACTB (actin beta): located in, ISS
